Disease: amelogenesis imperfecta type 1E
Species: Homo sapiens
Database: Alliance of Genome Resources disease annotations
Description: An amelogenesis imperfecta that has material basis in X-linked dominant mutation in the gene encoding amelogenin (AMELX).
Identifier: DOID:0110058
Synonyms: AI1E; AIH1; AMELOGENESIS IMPERFECTA, HYPOMATURATION TYPE, WITH SNOW-CAPPED TEETH; amelogenesis imperfecta hypomaturationtype with snow-capped teeth; amelogenesis imperfecta, hypoplastic/hypomaturation, X-linked 1; amelogenesis imperfecta, type 1E, with snow-capped teeth
Parent terms: is a X-linked dominant disease; is a amelogenesis imperfecta
Evidence codes: IAGP association of genotype and phenotype; IEA electronic annotation

Associated genes (2):
- AMELY (amelogenin Y-linked): implicated via orthology, IEA based on Amelx (Mmu)
- AMELX (amelogenin X-linked): implicated via orthology, IEA based on Amelx (Mmu) | implicated, IAGP
